# TG(18:2(9Z,12Z)/18:0/18:4(6Z,9Z,12Z,15Z))

Organism: Homo sapiens
Source: Harmonizome dataset HMDB Metabolites of Enzymes
Set type: metabolite
Association: protein-metabolite associations by manual literature curation
Measurement: association by literature curation

Genes (34):
- PNLIP (pancreatic lipase)
- CPT1B (carnitine palmitoyltransferase 1B)
- CEL (carboxyl ester lipase)
- DGAT2 (diacylglycerol O-acyltransferase 2)
- PLB1 (phospholipase B1)
- APOA5 (apolipoprotein A5)
- CPT1A (carnitine palmitoyltransferase 1A)
- CD36 (CD36 molecule (CD36 blood group))
- DGAT1 (diacylglycerol O-acyltransferase 1)
- CES1 (carboxylesterase 1)
- LIPG (lipase G, endothelial type)
- CPT2 (carnitine palmitoyltransferase 2)
- CETP (cholesteryl ester transfer protein)
- APOC3 (apolipoprotein C3)
- APOB (apolipoprotein B)
- MOGAT1 (monoacylglycerol O-acyltransferase 1)
- PNPLA4 (patatin like domain 4, phospholipase and triacylglycerol lipase)
- APOA4 (apolipoprotein A4)
- SLC27A1 (solute carrier family 27 member 1)
- LIPE (lipase E, hormone sensitive type)
- APOA1 (apolipoprotein A1)
- PNPLA3 (patatin like domain 3, 1-acylglycerol-3-phosphate O-acyltransferase)
- PNLIPRP2 (pancreatic lipase related protein 2 (gene/pseudogene))
- LIPF (lipase F, gastric type)
- MOGAT2 (monoacylglycerol O-acyltransferase 2)
- P4HB (prolyl 4-hydroxylase subunit beta)
- MGLL (monoglyceride lipase)
- LPL (lipoprotein lipase)
- MTTP (microsomal triglyceride transfer protein)
- APOE (apolipoprotein E)
- MOGAT3 (monoacylglycerol O-acyltransferase 3)
- LIPA (lipase A, lysosomal acid type)
- PNLIPRP1 (pancreatic lipase related protein 1)
- LIPC (lipase C, hepatic type)

Link: http://www.hmdb.ca/metabolites/HMDB52450
